regulation of mitotic nuclear division
Drosophila melanogaster, Gene Ontology annotations

Any process that modulates the frequency, rate or extent of mitosis.

Identifier: GO:0007088
Synonyms: regulation of mitosis
Parent terms: is a regulation of mitotic cell cycle; is a regulation of cell cycle process; is a regulation of nuclear division
Regulates: regulates mitotic nuclear division
Child terms with annotated genes: negative regulation of mitotic nuclear division (15); positive regulation of mitotic nuclear division (12); regulation of mitotic cell cycle spindle assembly checkpoint (4)
Aspect: biological process
Evidence codes: IBA biological aspect of ancestor; IDA direct assay; IEA electronic annotation; IEP expression pattern; IGI genetic interaction; IMP mutant phenotype; TAS traceable author statement

Genes annotated directly (22):
- 14-3-3epsilon (14-3-3epsilon): involved in, IMP PMID:11682604
- ago (archipelago): involved in, IMP PMID:11565033; IBA
- Asciz (ASCIZ zinc finger protein): involved in, IMP PMID:24336747
- bora (aurora borealis): involved in, IBA
- CycA (Cyclin A): involved in, IEP PMID:2564316
- dgt3 (dim gamma-tubulin 3): involved in, IMP PMID:17412918
- dgt4 (dim gamma-tubulin 4): involved in, IMP PMID:17412918
- dgt5 (dim gamma-tubulin 5): involved in, IMP PMID:17412918
- dgt6 (dim gamma-tubulin 6): involved in, IMP PMID:17412918
- endos (endosulfine): involved in, IMP PMID:22649080
- fzr (fizzy-related): involved in, IMP PMID:12194827
- gwl (greatwall): involved in, IMP PMID:17997611; IMP PMID:22649080
- Klp3A (Kinesin-like protein at 3A): involved in, IMP PMID:14528012
- kni (knirps): involved in, IMP PMID:11118880
- knrl (knirps-like): involved in, IMP PMID:11118880
- mei-41 (meiotic 41): involved in, IGI with dup PMID:11676920; IMP PMID:11676920; IMP PMID:29746464
- Myb (Myb oncogene-like): involved in, IGI with nej PMID:12834870; IMP PMID:12834870; IDA PMID:18316477
- nej (nejire): involved in, IGI with Myb PMID:12834870; IMP PMID:12834870
- Nek2 (Nek2): involved in, IMP PMID:15572022
- Rca1 (Regulator of cyclin A1): involved in, TAS PMID:14616073; IEA; IBA
- slmb (supernumerary limbs): involved in, IMP PMID:15857915
- Xpd (Xeroderma pigmentosum D): involved in, IMP PMID:12853965

Further genes annotated to more specific terms (28):
APC7, ase, Bub1, Bub3, BubR1, Cdc16, Cdc23, CG15237, CG3793, Chro, dpn, ida, Invadolysin, Lis-1, lmgA, Mad1, mad2, Mgtor, Mms19, Mps1, rod, sgg, Spindly, trbl, vih,
Z600, Zw10, Zwilch
